Organism: Drosophila melanogaster
Source: Alliance of Genome Resources disease annotations
Evidence codes: IEA electronic annotation

Associated genes (1):
- CG15923 (uncharacterized protein): implicated via orthology, IEA based on TMEM67 (Hsa)

Disease: nephronophthisis 11
A nephronophthisis that has material basis in homozygous or compound heterozygous mutation in the TMEM67 gene on chromosome 8q22.1.
Identifier: DOID:0111118
Synonyms: NPHP11
Parent terms: is a nephronophthisis
